Organism: Rattus norvegicus
Source: Rat Genome Database disease ontology annotations
Evidence codes: ISO sequence orthology

Genes annotated directly (1):
- Tbc1d4 (TBC1 domain family, member 4): ISO from OMIM; ISO from ClinVar PMID:25741868

Disease: Type 2 Diabetes Mellitus 5
Identifier: DOID:9005905
Synonyms: NIDDM5; noninsulin-dependent diabetes mellitus 5; T2D5; TBC1D4-RELATED CONDITION; type 2 diabetes 5
Parent terms: is a type 2 diabetes mellitus
